Organism: Homo sapiens
Source: miEAA, miRWalk GO mature

microRNAs (35):
- hsa-miR-145-5p
- hsa-miR-324-3p
- hsa-miR-877-5p
- hsa-miR-99a-5p
- hsa-let-7b-5p
- hsa-miR-203a-3p
- hsa-miR-26a-5p
- hsa-miR-15a-5p
- hsa-miR-652-3p
- hsa-miR-335-5p
- hsa-miR-124-3p
- hsa-miR-375-3p
- hsa-miR-21-5p
- hsa-miR-98-5p
- hsa-miR-192-5p
- hsa-miR-26b-5p
- hsa-miR-93-5p
- hsa-miR-215-5p
- hsa-miR-92a-3p
- hsa-miR-130a-3p
- hsa-miR-221-3p
- hsa-miR-615-3p
- hsa-miR-181a-5p
- hsa-miR-18a-3p
- hsa-miR-19a-3p
- hsa-miR-16-5p
- hsa-miR-132-3p
- hsa-miR-146a-5p
- hsa-miR-125a-5p
- hsa-miR-34a-5p
- hsa-miR-155-5p
- hsa-miR-1-3p
- hsa-miR-10a-5p
- hsa-miR-148b-3p
- hsa-miR-186-5p

microRNA set: GO0045071 negative regulation of viral genome replication
